TG(22:2(13Z,16Z)/18:4(6Z,9Z,12Z,15Z)/18:4(6Z,9Z,12Z,15Z))
Homo sapiens, Harmonizome dataset HMDB Metabolites of Enzymes

Link: http://www.hmdb.ca/metabolites/HMDB54585
Set type: metabolite
Association: protein-metabolite associations by manual literature curation
Measurement: association by literature curation

Genes (34):
MOGAT2, CPT1B, APOB, PNPLA3, APOA5, LIPF, SLC27A1, APOE, CD36, LIPC, MGLL, LIPA, PNPLA4, CPT1A, PNLIPRP1, CEL, PNLIP, DGAT2, MOGAT1, CES1, P4HB, APOC3, CPT2, CETP, PLB1,
LIPG, APOA1, LIPE, APOA4, MTTP, MOGAT3, DGAT1, LPL, PNLIPRP2
